Organism: Homo sapiens
Source: Harmonizome dataset CCLE Cell Line Gene Expression Profiles
Set type: cell line
Association: gene-cell line associations by differential expression of gene across cell lines
Measurement: gene expression by microarray

High expression (627):
FRZB, DDX53, LELP1, LOC100129476, PGAM2, RUFY3, ERN1, WDR7, LOC645188, RELCH, ZNF681, TXNL1, EIF2AK3, KIAA1328, NARS1, PRSS1, ME2, PDK1, ZZEF1, GPR63, LOC100505549, CCPG1, PIGN, AMELY, HYOU1,
TMED10, LOC100130100, TNP2, LMAN1, RPN1, BCL2, RUNX1T1, DCAF4L2, ERMN, ADAM29, SPACA3, NXPH4, C2CD2L, TBCEL, NEURL2, VPS4B, ANKDD1A, ZNF275, LRRC14, GMPPB, PKP4, RTN3, ALDH1L2, FLJ32790, FANCF,
MKX, ZNF252P, AGBL3, PCGEM1, ZNF37BP, TMEM218, FECH, IER3IP1, MTDH, ST3GAL6, GABRG1, ZNF479, SLC44A1, TRBV7-8, DEFB129, INHBE, INSR, DNAJC4, STT3A, BCHE, ZNF34, HSD17B8, CYLC2, UBE2J1, TEX56P,
MEX3C, SNTB1, ARHGEF12, SPCS3, MAGEC1, FEZF2, LIN52, ABCD2, ELAC1, METTL4, OGT, ANKRD36BP2, PAAF1, JCHAIN, CPEB3, HYKK, CLEC4G, RPS23, SEC11A, TRAM1, ZFTRAF1, POLI, SMDT1, TMEM258, MFSD11,
CCDC148, CFAP54, PTDSS1, LMBRD2, UGT2B17, SHMT2, KCNK12, CLN6, SMAD4, BMP6, PDIK1L, FKBP11, RPL30, GPAA1, LARP1B, COPE, DCPS, MAGEB6, CXXC1, FBH1, PRB4, KLHL4, DCAF4, CISD2, SLC33A1,
UTP3, SND1-IT1, TTC14, IGKC, MEI1, DPAGT1, SELENOS, TMEM192, DTWD1, ANKRD12, ANP32D, PM20D2, SLC7A13, TXNDC15, TXNDC11, TMEM101, UBE2E1, SNHG6, LOC100506730, MANEA, GORASP2, MBLAC2, MBD1, ZFAND1, ZNF202,
SERP1, IL2, GLRA3, NXPH1, MST1, CUTA, SLC25A42, NR1I3, MMP16, LY96, CNPPD1, INPP4A, PCGF5, LYSMD3, PKHD1L1, CASP8, MZB1, GAS2, SLC38A5, ZNF852, SEL1L, TEX55, RPH3A, BASP1-AS1, SLFN13,
LRRCC1, GARIN6, MORC1, IFNA10, ACAT1, PMAIP1, OTUD6B, AMPD1, SLC22A9, DEPTOR, FAM114A2, LOC286370, PIGK, ATP13A1, PPP4R3C, KDSR, CNOT6L, GPR155, BCOR, PEX2, UNC13B, MFSD6, HTR2C, PHYKPL, ATP5F1A,
ATXN2L, ANKMY1, INGX, QTRT1, PCDH12, DENND2C, CFAP97, DNAJC3, SEC61A1, CCDC110, FLJ25758, SVOP, FAM133A, SND1, LIME1, LOC100507424, HEATR9, ATG2B, ALG9, FKBP2, STBD1, SSR4, SKA1, ZC3H10, SLC22A31,
LRIT1, BLOC1S6, SPATA24, DNAJC1, CREBZF, BCL2L11, DYM, ATG4A, REDIC1, ARHGAP20, SRSF8, EMC2, POU4F3, TPD52, SLCO1B1, ST8SIA2, C6orf163, RABAC1, TAS2R10, IMPA1, DMXL1, PGGHG, ISL2, PHTF1, SRPRB,
SNX19, ACAD8, CSPP1, VN1R1, RPS6KL1, KIF21B, LONP1, LOC100506469, CPN2, SNX16, FOXH1, PIGF, KCNJ13, SSR1, CYTIP, SLAMF7, IRF4, POLR2J4, UBE4A, TENT5C, FDXACB1, FHIT, KIFC2, CCDC163, SEC11C,
DERL3, RAB11FIP2, FAU, TRIM55, NT5DC2, HDHD2, PI4K2B, SLC30A6, AGA, RRS1, DERL1, LOC253573, LOC100506834, CABS1, CADPS2, EDEM3, EPM2A, SLC52A2, RAB39B, HDDC3, EXOSC5, SIK3, NUDT9P1, PAOX, SLC10A7,
CDH10, ARAP1, ERVK13-1, IL5RA, CYP2R1, TERF1, CWF19L2, DDHD1, ATP5MG, ZNF41, VIRMA, SRPRA, RPLP2, EPHA6, MIR600HG, SLCO5A1, HSPA13, TRIM66, TSPYL2, CEP57, SETBP1, MAN1A2, CFAP44, ZNF519, VPS39,
RAB6A, SSR3, PIGH, CBX4, OSTC, UBXN4, SEH1L, MYO18B, MYDGF, RAB40A, KANSL1-AS1, C21orf91-OT1, ZCCHC8, SPCS2, AFG3L2, MANF, VCPIP1, ACACB, RAB26, LINC01023, PLA2G1B, DNAJB9, C21orf91, FAM9A, RPRD1A,
EBAG9, TMEM39A, ODAD3, TSEN15, ENOX2, XPOT, ARPC5L, EVI2A, ANKRD49, C18orf54, SMCO1, TCF24, MAN1C1, BPI, NEAT1, JMY, IL12RB1, COL4A3, MAN1A1, HMBS, ZBTB38, RNMT, LHX3, PCDH20, SEC61B,
HECW1, FLJ41757, NEMP1, PCMTD1, SLC1A5, SMAD1, BARX2, FASTKD1, MRTO4, LOC100507283, NKAPD1, SPATS2, RBM3, ERC2-IT1, PLEKHH3, CREB3L2, TP53INP1, GMPPA, SCAPER, RNF103, LOC100289092, B4GALT3, PDIA4, DST, TONSL,
GREP1, WDR72, SPCS1, MGAT2, MIA3, ATF5, GHDC, ZNF24, CDK2AP2, HTR1B, ARHGAP28, RS1, GBA2, HMGN4, EDEM1, RAB33A, GPLD1, EIF4E3, DUSP22, LOC100652768, GRIK4, PUM2, STRBP, CCDC39, PDIA6,
SYTL1, RBM45, INTS5, SMAD2, FBXL6, CLCN4, ST6GALNAC4, LGALS14, EML6, DMBX1, SESN2, FDX1, COMMD5, PRSS3P2, TNFRSF18, LRRC8D, AZGP1, SLITRK3, FUT9, SLC25A20, DCC, CCDC78, CLDN14, PPP1R2, TSPAN33,
NADK2, COX6A2, TRAV6, INTS8, IL4, AMY2B, ALG2, PRDM1, HLCS, OGFOD2, KBTBD8, MYRF-AS1, PDE4A, ARMC1, UBIAD1, LOC100131496, MCEE, COX6C, TMEM198B, LOC283070, CPSF1, VPS11, LRIF1, CATSPERG, RPL8,
CLPTM1L, CFAP47, ELOC, LY9, IGHM, SLC17A9, KCNV1, HINFP, MICOS13, DDOST, UNG, DEUP1, CCR2, TUT7, PLA2G2F, GAB1, BRICD5, RHBDD1, SH2B1, HIRIP3, UCP3, GARIN2, CHRM3, DGLUCY, PRSS16,
FGF21, SLC6A9, ARFGEF2, IL12B, SRP19, DCUN1D5, KANSL1, H2BW2, FOXP2, RRAGD, CTNNA2, MUL1, RAD21-AS1, SLC38A1, FLJ32955, HIGD2A, EEF1AKMT3, MYH15, NLRP5, CCR10, VAPA, MIB1, STARD7, RUNX2, GFPT1,
RNF187, MYBPC2, SPTY2D1, CHST12, CD163L1, TMEM126A, LTBP4, USP22, EIF3J, R3HDM1, STOM, TAS2R16, UTP23, C7orf33, USP14, ATF6B, ARSG, MALRD1, VPS35L, RAD17, FAM53C, TAPBPL, PPP1R3E, GRK4, CSDE1,
FBXW7, HCG9, RETREG3, FBXL17, BCDIN3D, RPUSD4, DPY19L2, RECQL4, SH3BGRL2, GPRC5D, PACSIN1, SRRM5, BLTP3A, MDFIC, MMP21, ZNF225, NAP1L2, ZMYM6, PREB, DNAH1, RNF148, TPGS2, CYP2U1, TERB1, EPC1,
LCN10, EEF1D, IL12RB2, PLCL2, C4orf36, MEF2C, TEX12, ERVW-1, CHRM5, CCDC7, FOXRED1, TRMT13, DUSP28, BRAF, PTPRT, LOC442028, IRAK1, PRDM7, PWRN2, TMEM143, SELENOK, LINC00324, PPIB, SEPTIN4, HCLS1,
LINC01590, PLEKHA7, LCORL, KCNS3, NFXL1, TMED9, ETFBKMT, RSL24D1, NAPG, TMED2, ZNF7, SNAPC5, GCC1, FICD, TRAPPC6A, ATP6V1E2, FBXO46, METTL21C, FUT1, UVRAG, LOC286083, CANX, GLDC, LAMP5, ZNF91,
TMEM268, CYP27B1

Low expression (312):
ANKRD11, TLCD3A, CYB5D2, AANAT, SDK1, BTBD9, UBE2G1, ANKFY1, KCNJ2-AS1, LIM2, CDRT15L2, TMEM121, SLC66A2, CFAP65, SPRED2, GIP, WDFY2, OR5L2, BLZF1, PSPN, SOX21, BCAR1, CBLC, ZNRF1, MAST2,
KIAA0232, DNAJA2, SNAI1, CTAGE11P, MEGF10, INSYN2A, POLR2A, BBS2, LPGAT1, HOXA11-AS, CHST13, CYP26B1, DYNLT2B, MBL2, TPM4, BEND2, TPST2, DUSP14, NENF, SHISA4, CRYBB2, TXNDC17, SPATA33, CDKN2C, SYPL1,
FAM81A, SLC25A1, LOC541472, ATCAY, SPRED1, BAIAP2, TEAD3, ADGRB3, GPR55, FAF1, DZIP1L, UNC79, PXDC1, FLNB, VCL, RTN4IP1, DNASE2B, CNGA3, ACTN4, KRTDAP, PPM1L, IRF2BPL, USP10, SEPTIN12, CRISP2,
C20orf144, NEK6, TUBB3, LOC100506403, SLC25A3, UNC119, KDM6A, SLC44A2, TMEM270, PLCG1, ABCC1, ANKRD30BL, NCKAP5L, ANO2, MFHAS1, MED31, ZYG11B, ATP9A, VWA1, MARCO, ATP7B, STAT5B, BMPR1A, ARL2BP, ETS2,
SNN, VPS18, FAM120B, FBN3, SCUBE3, CFAP20, DCST2, B4GALNT4, ADAMTS14, MYO1F, SNORD8, GNA12, PC, CPNE2, FLVCR2, NDP, MAGEA4, MRFAP1, SLC44A4, KIR2DL1, CSH1, ABR, HKDC1, SEPTIN8, PRKCA,
FGL2, BIVM, ANKRD52, DEK, PPM1F, MAP4K4, RNF130, AVP, TNFRSF12A, VGF, B4GALT5, VPS37C, GALNS, CABP2, MYRF, C6orf58, LRRC42, POLR2C, FRMD8P1, VTA1, DOCK7, RAB11FIP1, ABTB2, NAE1, BGN,
BAALC-AS2, RGS12, SH3GL1P2, LINC02716, ZNF396, ZNF319, GOT2, NUDT15, GRAMD4, NTNG2, HSPB7, NECTIN2, ACOT7, PCDHA10, LOC388780, AFDN, BCR, PLXND1, GNA14, SCGB1D2, PLCD3, LOC51145, TESMIN, ATP1A4, CMIP,
COTL1, SYNJ2, NKAPL, BTNL9, SIX6, SOX4, ACVR1B, OR8B2, HSD17B3, SF3B3, JKAMP, FLT1, CEP89, SCNN1A, TP53BP2, CFAP46, OR2B2, KIF2B, DYNC1LI2, LOC93432, NOXA1, CALB2, MAP3K20, TTLL5, CCND3,
KRT3, BCL2L13, EMC8, SLC18A3, LIMA1, DGKQ, SOWAHA, PPP2R2A, F10, MTSS2, TEAD4, LUZP1, ZBTB8B, CD99P1, MIER2, DYNLT1, TRIO, PLA2G12B, IRS4, PRKCE, ARL10, GFRA1, LINC02901, ATOH8, DNAJA1,
DNMBP, BLOC1S4, CALHM3, CLCA4, AQP1, AOAH, CHMP5, ATP6V0D1, MVB12B, TUBA8, RHBDL1, DCTN6, WSB2, SNTB2, LOC100505635, ASGR1, HSBP1, ATP6V1E1, NFAT5, TRAF4, ANO6, RALB, CNEP1R1, NMUR2, PRPS1L1,
MBOAT2, SNX3, SMAD6, SFRP4, PTCHD4, TRPM1, BCL6, CIAPIN1, PPP1R1B, MEOX1, CTTN, WFDC3, TSPAN11, LIMS1, DOK6, PTPN12, SNX9, SORCS2, RNF19B, STAT3, SUGT1, CSTB, UBE2L3, PROK1, CTTNBP2NL,
ARHGAP17, ACOT12, VWA3B, TGM1, GLO1, LOC401463, LGR6, GRK1, ELAVL4, B3GNT4, VPS35, CUEDC1, HMCES, DIO3OS, PCDHGC5, PCDHB18P, PACSIN2, ANP32CP, MTCL2, NYX, ALX4, BLOC1S1, GABARAPL2, ZC3HAV1L, IGLV3-10,
PLEKHA1, LOC145837, ITK, SESTD1, APLN, RGS8, SANBR, LRP6, EPPIN, TPM1, SREBF1, GPC2

Gene list: SKMM2
